ZDHHC15 (Homo sapiens): relations recorded in MSigDB transcription factor motif sets

ZDHHC15 has its expression controlled by FOXO4; KLF12; MAZ; TCF3; ZBTB14; ZIC2.